Organism: Escherichia coli K-12
Source: Gene Ontology annotations
Aspect: cellular component
Evidence codes: IDA direct assay; IEA electronic annotation

Genes annotated directly (1):
- ppk: part of, IDA PMID:15947782; IDA PMID:2164013; IEA

GO term: polyphosphate kinase complex
A protein complex that possesses polyphosphate kinase activity.
Identifier: GO:0009358
Parent terms: is a transferase complex, transferring phosphorus-containing groups
